Organism: Mus musculus
Source: Gene Ontology annotations
Aspect: molecular function
Evidence codes: EXP inferred from experiment; IEA electronic annotation; IMP mutant phenotype; ISO sequence orthology

Genes annotated directly (1):
- Hsd3b7 (hydroxy-delta-5-steroid dehydrogenase, 3 beta- and steroid delta-isomerase 7): enables, EXP PMID:11067870; IMP PMID:22999953; IEA; ISO

GO term: cholest-5-ene-3-beta,7-alpha-diol 3-beta-dehydrogenase activity
Catalysis of the reaction: NAD+ + 7-alpha-hydroxycholesterol = NADH + H+ + 7-alpha-hydroxycholest-4-en-3-one.
Identifier: GO:0047016
Parent terms: is a oxidoreductase activity, acting on the CH-OH group of donors, NAD or NADP as acceptor
